# alpha-D-Glucose 6-phosphate

Organism: Homo sapiens
Source: Harmonizome dataset MW Enzyme Metabolite Associations
Set type: metabolite
Association: protein-metabolite associations from low-throughput or high-throughput metabolomics studies
Measurement: association by data aggregation

A D-glucopyranose 6-phosphate where alpha-D-glucose is the sugar component. (Chemical Entities of Biological Interest Ontology, CHEBI_17665)

Genes (12):
- G6PC1 (glucose-6-phosphatase catalytic subunit 1)
- G6PC2 (glucose-6-phosphatase catalytic subunit 2)
- G6PC3 (glucose-6-phosphatase catalytic subunit 3)
- G6PD (glucose-6-phosphate dehydrogenase)
- GCK (glucokinase)
- GPI (glucose-6-phosphate isomerase)
- HK1 (hexokinase 1)
- HK2 (hexokinase 2)
- HK3 (hexokinase 3)
- ISYNA1 (inositol-3-phosphate synthase 1)
- PGM1 (phosphoglucomutase 1)
- PGM2 (phosphoglucomutase 2)

Link: https://www.kegg.jp/entry/C00092
